Organism: Homo sapiens
Source: miEAA, miRTarBase mature

microRNAs (1):
hsa-miR-335-5p

microRNA set: TRAV9-2
